# RP11-1109F11.3

Organism: Homo sapiens
Source: miEAA, NPInter precursor

microRNAs (1):
- hsa-mir-24-1
